Disease: muscular dystrophy-dystroglycanopathy
Species: Drosophila melanogaster
Database: Alliance of Genome Resources disease annotations
Description: A congenital muscular dystrophy characterized by muscular dystrophy resulting from defective glycosylation of dystroglycan.
Identifier: DOID:0112374
Synonyms: CMD due to dystroglycanopathy; congenital muscular dystrophy due to dystroglycanopathy; MDDG
Parent terms: is a congenital muscular dystrophy
Child terms with annotated genes: autosomal recessive limb-girdle muscular dystrophy type 2P (1); congenital muscular dystrophy-dystroglycanopathy type A (7); muscular dystrophy-dystroglycanopathy type B (10)
Evidence codes: IEA electronic annotation

Associated genes (4):
- Gmppb (GDP-mannose pyrophosphorylase B): implicated via orthology, IEA based on GMPPB (Hsa)
- tw (twisted): implicated, CEA (P{GD1160}unspecified) PMID:36634851; CEA (tw<1>) PMID:36634851
- Dg (Dystroglycan): implicated, CEA (Dg<248>|Dg<O86>) PMID:36634851
- rt (rotated abdomen): implicated, CEA (P{EP}rt<EP571>|?{}rt<2>) PMID:36634851 | implicated via orthology, IEA based on pomt1 (Dre)

Further genes annotated to more specific terms (6):
CG15483, CG15651, CG3253, CG6805, CG9784, Dpm3
